Organism: Homo sapiens
Source: ChEA3 tissue library, innate immunity
Content: genes co-expressed with the factor in samples of this tissue

Co-expressed genes (300):
ATM, EIF2AK4, PUS7L, MAN1A2, ZBTB44, HELZ, PHC3, MIS18BP1, ZNF106, SNX30, SMARCA2, TASOR, NSD1, NCOR1, EIF4B, BIRC6, APAF1, SPECC1, NIN, KMT2C, DIS3L, TBCK, ADD3, CNOT6L, CHD9,
COX18, SP3, VPS13C, MDM4, ARHGEF6, WDFY2, ARID1B, ATAD2B, TBL1XR1, UTRN, MRE11, PEX1, ALMS1, MYCBP2, PPIP5K2, SCAF11, RP11-632K20.7, TTC17, RPRD2, MTAP, KIAA1143, TMEM170B, SFT2D2, USF3, BRWD1,
ZNF37BP, ZNF609, HOOK3, DPP8, HERC1, TIGD1, DBT, TNRC6B, PTP4A2, IRF2BP2, ANKRD36C, SHPRH, SETD2, ZNF148, PHF3, RPL5, MTR, BAZ2B, JMJD1C, FBXL20, MAML3, ANKRD44, SUZ12P1, APPL1, LPP,
PPP1R12A, DISC1, S100PBP, MKLN1, EIF2S3, PPIL3, TAF1, CEP192, ICE2, CAMK2G, ZNF780A, DNAJC10, MBNL2, ABRAXAS1, MLLT10, ARL5A, SRBD1, GPALPP1, TBC1D14, SNRNP48, FRYL, SLF2, EVI5, RPL26, INPP5B,
ANKRD36, NEMF, UGGT1, INPP5D, TRPS1, HEATR5B, ZNF791, ZNF124, LONP2, CLPX, ZNF451, DOCK11, RAD50, NACA, EFHC1, LRRC37A4P, LRRC37A2, MBD5, CCDC91, AC092881.1, TMED8, ATOSA, FAM53B, BAG4, KIAA0586,
GIT2, PRKCB, PGGT1B, SNX18, LNPEP, COG6, AGO4, ACAP2, LCLAT1, ARID4A, RBL1, SENP6, RNF125, HHEX, BLTP1, USP48, PTEN, INTS8, CDK13, ATE1, VPS13D, GNAQ, DTWD1, RSRC1, KDM5A,
CRYBG3, DLG1, AGTPBP1, BBX, LRBA, RBBP4, POFUT3, GDI2, SF3B1, TBC1D32, PRR14L, ZFP64, PRORP, EPB41, N4BP2L2, NUDT6, RBM26, NKTR, SPICE1, HECTD1, USP8, PRDM5, ZNF641, USP34, PDS5A,
CCSAP, PAK1, NNT, SPOPL, VPS35, TSHZ1, RP11-124L9.2, PURA, R3HDM1, GSTCD, ZBTB37, CNOT2, NUP43, RFX7, ZNF280D, INTS3, DIP2A, ANGEL2, UBE4B, TUBGCP3, CEP78, INPP4A, CNOT8, MTDH, AGO3,
BRD10, GANC, CA5B, CASP8AP2, CCNG1, LRRC37A3, CNOT7, CCDC146, MMS22L, CDC40, THUMPD1, HERC2P9, RSKR, QSER1, DCAF8, INSR, SOS2, USP17L17, CYP46A1, PARG, KNOP1, HPS4, MAP3K2, CCDC66, MBTD1,
PCNT, RANBP2, AKAP9, FLI1, PPP2R5C, TMEM245, TTBK2, MYO9A, ZNF480, ABHD18, CCDC18, SNX5, LCORL, ABHD10, LIMD1, RREB1, SETX, ZNF518A, TARBP1, ZNF121, VPS13B, SMG1P1, PDCD4, PTPN4, CCDC186,
ZYG11B, GMCL1, HIPK1, RAP1GAP2, GAPVD1, NIPBL, CCDC88A, RPAP2, BDP1, AKAP11, FOXN3, ZNF236, NOPCHAP1, AGGF1, ZC3H14, MSH3, WHAMMP2, LCOR, LRIG2, PKNOX2, ZNF91, ATP5F1A, NFATC3, MPHOSPH9, ZNF555,
SYK, ZMYM6, USP3, GABPB2, CYB5R5, PNISR, MDN1, ZNF217, TRAPPC11, RHOT1, ZFP14, BLOC1S6, ZNF839, EIF3L, STAG2, ZMYM3, CILK1, CCNB1IP1, RP11-619A10.1, NUFIP2, CSTPP1, C12orf76, CCDC144BP, CCDC88C, AL356053.1

Transcription factor: ZNF652 (zinc finger protein 652)
